microRNA set: Low grade dysplastic nodule
Species: Homo sapiens
Database: miEAA, MNDR precursor

microRNAs (34):
- hsa-mir-19a
- hsa-mir-455
- hsa-mir-23b
- hsa-mir-16-2
- hsa-mir-145
- hsa-mir-181b-2
- hsa-mir-152
- hsa-mir-26a-1
- hsa-mir-3120
- hsa-mir-224
- hsa-mir-320a
- hsa-mir-21
- hsa-mir-26a-2
- hsa-mir-150
- hsa-mir-92a-2
- hsa-mir-126
- hsa-let-7d
- hsa-mir-34a
- hsa-mir-103a-1
- hsa-mir-181c
- hsa-mir-155
- hsa-mir-340
- hsa-mir-99a
- hsa-mir-23a
- hsa-mir-30b
- hsa-mir-532
- hsa-let-7f-1
- hsa-mir-144
- hsa-mir-378a
- hsa-mir-125b-1
- hsa-mir-181b-1
- hsa-mir-101-1
- hsa-mir-194-2
- hsa-mir-17
